# Normal Tension Glaucoma

Organism: Homo sapiens
Source: Rat Genome Database disease ontology annotations
Evidence codes: IAGP association of genotype and phenotype

Genes annotated directly (2):
- OPA1 (OPA1 mitochondrial dynamin like GTPase): IAGP from OMIM; IAGP from ClinVar PMID:11017079; IAGP PMID:11810296; 4 more
- OPTN (optineurin): IAGP from OMIM; IAGP from ClinVar PMID:11834836; IAGP from ClinVar PMID:12789137

Identifier: DOID:9001062
Synonyms: Normal Tension Glaucomas; NPG; NTG
Parent terms: is a glaucoma
